Organism: Homo sapiens
Source: Probes & Drugs

Targets (6):
- GPR55 (G protein-coupled receptor 55): biochemical pActivity 6.2
- FTL (ferritin light chain): biochemical pActivity 4.95
- FBXO3 (F-box protein 3): biochemical pActivity 4.65
- TGR: biochemical pActivity 4.35
- PAX8 (paired box 8): cellular pActivity 5.54
- RORC (RAR related orphan receptor C): biochemical pActivity 6.58

Compound: PD228737
